# positive regulation of ephrin receptor signaling pathway

Organism: Mus musculus
Source: Gene Ontology annotations
Aspect: biological process
Evidence codes: IC inferred by curator; IMP mutant phenotype

Any process that activates or increases the frequency, rate or extent of ephrin receptor signaling pathway.

Genes annotated directly (2):
- Notch1 (notch 1): involved in, IC PMID:17336907
- Rbpj (recombination signal binding protein for immunoglobulin kappa J region): involved in, IMP PMID:17336907

Identifier: GO:1901189
Synonyms: activation of Eph receptor signaling pathway; activation of Eph receptor signalling pathway; positive regulation of Eph receptor signaling pathway; positive regulation of Eph receptor signalling pathway; up regulation of Eph receptor signaling pathway; up regulation of Eph receptor signalling pathway
Parent terms: is a positive regulation of signal transduction; is a regulation of ephrin receptor signaling pathway
Regulates: positively regulates ephrin receptor signaling pathway
